mismatch repair complex
Homo sapiens, Harmonizome dataset COMPARTMENTS Text-mining Protein Localization Evidence Scores

Any complex formed of proteins that act in mismatch repair. (Gene Ontology, GO_0032300)

Set type: cellular component
Association: protein-cellular component associations from automated text-mining of biomedical literature
Measurement: association by text-mining

Genes (74):
MSH2, PMS2, MLH1, MSH6, MSH3, PMS1, MLH3, EXO1, POLH, UNG, PCNA, ERCC1, SLX4IP, DTX2, CCDC26, AICDA, GH2, MUTYH, ERCC4, TLE6, PHLDB1, TERF2IP, OGG1, CHEK1, PLRG1,
BRIP1, NUDT1, RAD23B, DNMT3B, RFC3, RFC5, RFC4, RFC1, NRAS, GH1, HUS1, REV3L, RFC2, RAD9A, HMGB1, KRAS, RAD50, XPC, BCAS2, NOTO, XPA, BRCA1, RNASEH1, CDKN2B, SLX4,
HRAS, WRN, FANCF, TERF2, ATM, NBN, CDC5L, RAD52, TP53, CLSPN, PRPF19, RUNX3, RAD17, TOPBP1, ERCC6, BRCA2, FXN, DHFR, TSC1, HPRT1, RING1, CFH, APRT, CDA
